Transcription factor: STAG1 (STAG1 cohesin complex component) (part 5 of 5)
Species: Homo sapiens
Database: TFLink, small- and large-scale evidence

Targets, continued:
SPOCK1, SPOCK2, SPON1, SPON2, SPOP, SPOPL, SPOUT1, SPP1, SPPL2A, SPPL2B, SPPL3, SPR, SPRED1, SPRED2, SPRED3, SPRING, SPRR2A, SPRR3, SPRTN, SPRY1, SPRY2, SPRY4, SPRYD3, SPRYD4, SPRYD7,
SPSB1, SPSB2, SPSB3, SPSB4, SPTAN1, SPTB, SPTBN1, SPTBN4, SPTBN5, SPTLC1, SPTLC2, SPTLC3, SPTSSA, SPTSSB, SPTY2D1, SPX, SQLE, SQSTM1, SRA1, SRC, SRCAP, SRCIN1, SRD5A1, SRD5A2, SRD5A3,
SREBF1, SREBF2, SREK1, SREK1IP1, SRF, SRFBP1, SRGAP1, SRGAP3, SRGN, SRI, SRL, SRM, SRMS, SRP14, SRP19, SRP54, SRP68, SRP72, SRP9, SRPK1, SRPK2, SRPRA, SRPRB, SRPX, SRR,
SRRD, SRRM1, SRRM2, SRRM3, SRRM4, SRRM5, SRRT, SRSF1, SRSF10, SRSF11, SRSF12, SRSF2, SRSF3, SRSF4, SRSF5, SRSF6, SRSF7, SRSF8, SRSF9, SRXN1, SS18, SS18L1, SS18L2, SSB, SSBP1,
SSBP2, SSBP3, SSBP4, SSC4D, SSC5D, SSH1, SSH2, SSH3, SSMEM1, SSNA1, SSPN, SSPOP, SSR2, SSR3, SSR4, SSRP1, SST, SSTR1, SSTR2, SSTR3, SSTR4, SSTR5, SSU72, SSUH2, SSX2IP,
ST13, ST14, ST20, ST3GAL1, ST3GAL2, ST3GAL3, ST3GAL4, ST3GAL5, ST3GAL6, ST6GAL1, ST6GAL2, ST6GALNAC2, ST6GALNAC3, ST6GALNAC4, ST6GALNAC5, ST6GALNAC6, ST7, ST7L, ST8SIA1, ST8SIA2, ST8SIA4, ST8SIA6, STAB1, STAB2, STAC,
STAC2, STAC3, STAG1, STAG2, STAG3, STAM, STAM2, STAMBP, STAP1, STAP2, STAR, STARD10, STARD13, STARD3, STARD3NL, STARD4, STARD5, STARD6, STARD7, STARD9, STAT1, STAT2, STAT3, STAT4, STAT5A,
STAT5B, STAT6, STAU1, STAU2, STBD1, STC2, STEAP1, STEAP1B, STEAP2, STEAP3, STEAP4, STEEP1, STIL, STIM1, STIM2, STIMATE, STIMATE-MUSTN1, STING1, STIP1, STK10, STK11, STK11IP, STK16, STK17A, STK17B,
STK24, STK25, STK26, STK3, STK31, STK32A, STK32B, STK32C, STK33, STK36, STK38, STK38L, STK39, STK4, STK40, STKLD1, STMN1, STMN3, STMN4, STMND1, STMP1, STN1, STOM, STOML1, STOML2,
STON1, STON2, STOX1, STOX2, STPG1, STPG2, STPG3, STPG4, STRA6, STRA8, STRADA, STRADB, STRAP, STRBP, STRIP1, STRIP2, STRN, STRN3, STRN4, STS, STT3A, STT3B, STUB1, STUM, STX10,
STX11, STX12, STX16, STX16-NPEPL1, STX17, STX18, STX1A, STX1B, STX2, STX3, STX4, STX5, STX6, STX7, STX8, STXBP1, STXBP2, STXBP3, STXBP4, STXBP5, STXBP5L, STXBP6, STYK1, STYX, STYXL1,
STYXL2, SUB1, SUCLA2, SUCLG1, SUCLG2, SUCO, SUDS3, SUFU, SUGCT, SUGP1, SUGP2, SUGT1, SULF2, SULT1A2, SULT1C2, SULT2B1, SULT4A1, SULT6B1, SUMF1, SUMF2, SUMO1, SUMO2, SUMO3, SUMO4, SUN1,
SUN3, SUN5, SUOX, SUPT16H, SUPT20H, SUPT3H, SUPT4H1, SUPT5H, SUPT6H, SUPT7L, SUPV3L1, SURF1, SURF2, SURF4, SURF6, SUSD1, SUSD2, SUSD3, SUSD4, SUSD5, SUSD6, SUV39H2, SUZ12, SV2B, SV2C,
SVBP, SVIL, SVIP, SVOPL, SWAP70, SWI5, SWSAP1, SWT1, SYAP1, SYBU, SYCE1L, SYCE2, SYCE3, SYCN, SYCP1, SYCP2, SYCP2L, SYCP3, SYDE1, SYDE2, SYF2, SYK, SYMPK, SYN1, SYN2,
SYN3, SYNC, SYNCRIP, SYNDIG1, SYNDIG1L, SYNE1, SYNE2, SYNE3, SYNE4, SYNGAP1, SYNGR1, SYNGR2, SYNGR3, SYNGR4, SYNJ1, SYNJ2, SYNJ2BP, SYNJ2BP-COX16, SYNM, SYNPO, SYNPO2, SYNPR, SYNRG, SYP, SYPL1,
SYPL2, SYS1, SYS1-DBNDD2, SYSRN, SYT1, SYT10, SYT11, SYT12, SYT13, SYT14, SYT17, SYT2, SYT3, SYT5, SYT6, SYT7, SYT8, SYTL1, SYTL2, SYTL3, SYTL4, SYTL5, SYVN1, SZRD1, SZT2,
TAAR8, TAB1, TAB2, TAC3, TAC4, TACC1, TACC2, TACC3, TACO1, TACR1, TACR2, TACR3, TACSTD2, TADA1, TADA2B, TADA3, TAF1, TAF10, TAF11, TAF12, TAF13, TAF15, TAF1A, TAF1B, TAF1C,
TAF1D, TAF2, TAF3, TAF4, TAF4B, TAF5, TAF5L, TAF6, TAF6L, TAF7, TAF8, TAF9, TAF9B, TAFA2, TAFA3, TAFA5, TAFAZZIN, TAGAP, TAGLN, TAGLN2, TAL1, TALDO1, TAMALIN, TAMM41, TANC1,
TANGO2, TANGO6, TANK, TAOK1, TAOK2, TAOK3, TAP1, TAP2, TAPBPL, TAPT1, TARBP1, TARBP2, TARDBP, TARS1, TARS2, TARS3, TAS1R1, TAS1R2, TAS1R3, TAS2R1, TAS2R14, TAS2R38, TASL, TASOR, TASOR2,
TASP1, TATDN1, TATDN2, TATDN3, TAX1BP3, TBATA, TBC1D1, TBC1D10A, TBC1D10B, TBC1D10C, TBC1D12, TBC1D13, TBC1D14, TBC1D15, TBC1D16, TBC1D17, TBC1D19, TBC1D2, TBC1D20, TBC1D22A, TBC1D22B, TBC1D23, TBC1D24, TBC1D25, TBC1D29P,
TBC1D2B, TBC1D30, TBC1D31, TBC1D32, TBC1D4, TBC1D5, TBC1D7, TBC1D8, TBC1D8B, TBC1D9, TBC1D9B, TBCA, TBCB, TBCC, TBCCD1, TBCD, TBCE, TBCEL, TBCK, TBK1, TBKBP1, TBL1X, TBL1XR1, TBL2, TBL3,
TBP, TBPL1, TBPL2, TBR1, TBX1, TBX10, TBX15, TBX18, TBX2, TBX20, TBX21, TBX3, TBX4, TBX5, TBX6, TBXA2R, TBXAS1, TBXT, TC2N, TCAF1, TCAF2C, TCAIM, TCAP, TCEA1, TCEA2,
TCEA3, TCEAL8, TCEAL9, TCEANC, TCEANC2, TCERG1, TCERG1L, TCF12, TCF15, TCF20, TCF21, TCF23, TCF24, TCF25, TCF3, TCF4, TCF7, TCF7L1, TCF7L2, TCFL5, TCHP, TCIRG1, TCL1A, TCL1B, TCN1,
TCN2, TCOF1, TCP1, TCP10L, TCP11, TCP11L1, TCP11L2, TCTA, TCTN1, TCTN2, TCTN3, TDG, TDH, TDP1, TDP2, TDRD1, TDRD10, TDRD12, TDRD15, TDRD3, TDRD5, TDRD6, TDRD7, TDRD9, TDRKH,
TDRP, TEAD1, TEAD2, TEAD3, TEAD4, TEC, TECPR1, TECPR2, TECR, TEDC1, TEDC2, TEF, TEFM, TEKT1, TEKT2, TEKT3, TEKT4, TEKT5, TEKTIP1, TEKTL1, TELO2, TEN1, TENM3, TENM4, TENT2,
TENT4A, TENT4B, TENT5A, TENT5B, TENT5C, TENT5D, TEP1, TEPSIN, TERB1, TERF1, TERF2, TERF2IP, TERT, TES, TESC, TESK1, TESK2, TESMIN, TET1, TET2, TET3, TEX10, TEX12, TEX14, TEX15,
TEX19, TEX2, TEX22, TEX26, TEX261, TEX264, TEX29, TEX30, TEX35, TEX36, TEX38, TEX44, TEX48, TEX52, TEX53, TEX54, TEX55, TEX56P, TEX9, TF, TFAM, TFAP2A, TFAP2C, TFAP2E, TFAP4,
TFB1M, TFB2M, TFCP2, TFCP2L1, TFDP1, TFDP2, TFE3, TFEB, TFF1, TFF2, TFF3, TFG, TFIP11, TFPI2, TFPT, TFR2, TFRC, TG, TGDS, TGFA, TGFB1, TGFB1I1, TGFB2, TGFB3, TGFBI,
TGFBR1, TGFBR2, TGFBR3, TGFBR3L, TGFBRAP1, TGIF1, TGIF2, TGIF2-RAB5IF, TGM1, TGM2, TGM5, TGM6, TGOLN2, TGS1, TH, THADA, THAP1, THAP10, THAP11, THAP12, THAP2, THAP3, THAP4, THAP5, THAP6,
THAP7, THAP8, THAP9, THBD, THBS1, THBS2, THBS3, THBS4, THEM4, THEM5, THEM6, THEMIS2, THNSL1, THNSL2, THOC1, THOC2, THOC3, THOC5, THOC6, THOC7, THOP1, THPO, THRA, THRAP3, THRB,
THRSP, THSD4, THSD7A, THSD7B, THSD8, THTPA, THUMPD1, THUMPD2, THUMPD3, THYN1, TIA1, TIAL1, TIAM1, TICAM1, TICAM2, TICRR, TIE1, TIFA, TIFAB, TIGAR, TIGD1, TIGD2, TIGD3, TIGD4, TIGD5,
TIGD6, TIGD7, TIGIT, TIMCC, TIMELESS, TIMM10, TIMM10B, TIMM13, TIMM17A, TIMM17B, TIMM21, TIMM22, TIMM23, TIMM29, TIMM44, TIMM8B, TIMM9, TIMMDC1, TIMP1, TIMP2, TIMP3, TINAG, TINAGL1, TINCR, TINF2,
TIPARP, TIPE1, TIPE2, TIPIN, TIPRL, TIRAP, TJAP1, TJP2, TJP3, TK1, TK2, TKFC, TKT, TKTL1, TKTL2, TLCD1, TLCD3A, TLCD3B, TLCD4, TLCD4-RWDD3, TLCD5, TLDC2, TLE1, TLE2, TLE3,
TLE4, TLE5, TLE6, TLE7, TLK1, TLK2, TLL1, TLL2, TLN1, TLN2, TLNRD1, TLR1, TLR10, TLR2, TLR3, TLR5, TLR6, TLR9, TLX2, TLX3, TM2D1, TM2D2, TM2D3, TM4SF1, TM4SF18,
TM4SF19, TM4SF20, TM4SF4, TM4SF5, TM6SF1, TM6SF2, TM7SF2, TM7SF3, TM9SF1, TM9SF2, TM9SF3, TM9SF4, TMA16, TMA7, TMBIM1, TMBIM4, TMBIM6, TMC1, TMC2, TMC3, TMC4, TMC5, TMC6, TMC7, TMC8,
TMCC1, TMCC2, TMCC3, TMCO1, TMCO4, TMCO6, TMED1, TMED10, TMED2, TMED3, TMED4, TMED5, TMED6, TMED7, TMED8, TMED9, TMEFF1, TMEFF2, TMEM101, TMEM102, TMEM105, TMEM106A, TMEM106B, TMEM106C, TMEM107,
TMEM108, TMEM109, TMEM11, TMEM114, TMEM115, TMEM116, TMEM117, TMEM119, TMEM120A, TMEM120B, TMEM121, TMEM121B, TMEM123, TMEM125, TMEM126A, TMEM126B, TMEM127, TMEM128, TMEM129, TMEM130, TMEM131, TMEM131L, TMEM132A, TMEM132B, TMEM132C,
TMEM132D, TMEM132E, TMEM134, TMEM135, TMEM138, TMEM140, TMEM141, TMEM143, TMEM144, TMEM145, TMEM147, TMEM14A, TMEM14B, TMEM14C, TMEM150A, TMEM150B, TMEM150C, TMEM151A, TMEM151B, TMEM154, TMEM156, TMEM158, TMEM160, TMEM161A, TMEM161B,
TMEM163, TMEM164, TMEM165, TMEM167A, TMEM167B, TMEM168, TMEM169, TMEM170A, TMEM170B, TMEM171, TMEM174, TMEM175, TMEM176A, TMEM176B, TMEM177, TMEM178A, TMEM178B, TMEM179B, TMEM18, TMEM181, TMEM182, TMEM183A, TMEM184A, TMEM184B, TMEM184C,
TMEM185A, TMEM185B, TMEM186, TMEM187, TMEM190, TMEM192, TMEM198, TMEM200A, TMEM200B, TMEM200C, TMEM201, TMEM203, TMEM204, TMEM205, TMEM208, TMEM209, TMEM210, TMEM212, TMEM213, TMEM214, TMEM215, TMEM216, TMEM217, TMEM218, TMEM221,
TMEM222, TMEM223, TMEM225B, TMEM229A, TMEM229B, TMEM230, TMEM231, TMEM232, TMEM234, TMEM235, TMEM236, TMEM237, TMEM238, TMEM238L, TMEM239, TMEM240, TMEM242, TMEM243, TMEM245, TMEM247, TMEM248, TMEM25, TMEM250, TMEM252, TMEM253,
TMEM254, TMEM255A, TMEM255B, TMEM256, TMEM256-PLSCR3, TMEM258, TMEM259, TMEM26, TMEM260, TMEM263, TMEM265, TMEM266, TMEM267, TMEM268, TMEM269, TMEM270, TMEM271, TMEM272, TMEM273, TMEM275, TMEM278, TMEM33, TMEM35B, TMEM37, TMEM38A,
TMEM39A, TMEM39B, TMEM40, TMEM41A, TMEM41B, TMEM42, TMEM43, TMEM44, TMEM45A, TMEM45B, TMEM47, TMEM50A, TMEM50B, TMEM51, TMEM52, TMEM53, TMEM54, TMEM59, TMEM59L, TMEM60, TMEM61, TMEM62, TMEM63A, TMEM63B, TMEM64,
TMEM65, TMEM67, TMEM68, TMEM69, TMEM70, TMEM72, TMEM74, TMEM74B, TMEM79, TMEM80, TMEM82, TMEM86B, TMEM87A, TMEM87B, TMEM88, TMEM89, TMEM8B, TMEM9, TMEM91, TMEM92, TMEM94, TMEM95, TMEM97, TMEM98, TMEM9B,
TMF1, TMIE, TMIGD2, TMIGD3, TMOD1, TMOD2, TMOD3, TMOD4, TMPO, TMPPE, TMPRSS11F, TMPRSS12, TMPRSS13, TMPRSS3, TMPRSS4, TMPRSS5, TMPRSS6, TMPRSS9, TMSB10, TMSB15A, TMSB15B, TMSB4X, TMSB4Y, TMT1A, TMT1B,
TMTC1, TMTC2, TMTC3, TMTC4, TMUB1, TMUB2, TMX1, TMX2, TMX3, TMX4, TNC, TNFAIP1, TNFAIP2, TNFAIP3, TNFAIP8, TNFRSF10A, TNFRSF10B, TNFRSF10C, TNFRSF10D, TNFRSF11A, TNFRSF11B, TNFRSF12A, TNFRSF13B, TNFRSF13C, TNFRSF14,
TNFRSF17, TNFRSF18, TNFRSF19, TNFRSF1A, TNFRSF1B, TNFRSF21, TNFRSF25, TNFRSF4, TNFRSF6B, TNFRSF8, TNFSF10, TNFSF12, TNFSF13, TNFSF13B, TNFSF14, TNFSF15, TNFSF4, TNFSF8, TNFSF9, TNIK, TNIP1, TNIP2, TNK1, TNK2, TNKS,
TNKS2, TNN, TNNC1, TNNC2, TNNI1, TNNI2, TNNI3, TNNI3K, TNNT1, TNNT2, TNNT3, TNP1, TNP2, TNPO1, TNPO2, TNPO3, TNR, TNRC18, TNRC6A, TNRC6B, TNRC6C, TNS1, TNS2, TNS3, TNS4,
TOB1, TOB2, TOE1, TOGARAM1, TOGARAM2, TOLLIP, TOM1, TOM1L1, TOM1L2, TOMM20, TOMM20L, TOMM22, TOMM34, TOMM40, TOMM40L, TOMM5, TOMM6, TOMM7, TOMM70, TONSL, TOP1, TOP1MT, TOP2A, TOP2B, TOP3A,
TOP3B, TOP6BL, TOPAZ1, TOPBP1, TOPORS, TOR1A, TOR1AIP1, TOR1AIP2, TOR1B, TOR2A, TOR3A, TOR4A, TOX, TOX2, TOX3, TOX4, TP53, TP53AIP1, TP53BP1, TP53BP2, TP53I11, TP53I13, TP53I3, TP53INP1, TP53INP2,
TP53TG5, TP63, TP73, TPBG, TPBGL, TPCN1, TPCN2, TPD52, TPD52L1, TPD52L2, TPGS1, TPGS2, TPH2, TPI1, TPK1, TPM1, TPM2, TPM3, TPM4, TPMT, TPP1, TPP2, TPPP, TPPP2, TPPP3,
TPR, TPRA1, TPRG1, TPRG1L, TPRKB, TPRN, TPST1, TPST2, TPT1, TPTE, TPX2, TRA2A, TRA2B, TRABD, TRABD2A, TRABD2B, TRAC, TRADD, TRAF1, TRAF2, TRAF3, TRAF3IP2, TRAF3IP3, TRAF4, TRAF5,
TRAF6, TRAF7, TRAFD1, TRAIP, TRAJ10, TRAJ11, TRAJ12, TRAJ31, TRAJ32, TRAJ41, TRAJ42, TRAJ47, TRAJ49, TRAJ52, TRAJ59, TRAJ6, TRAJ61, TRAJ7, TRAK1, TRAK2, TRAM1, TRAM1L1, TRAM2, TRANK1, TRAP1,
TRAPPC1, TRAPPC10, TRAPPC11, TRAPPC12, TRAPPC13, TRAPPC14, TRAPPC2, TRAPPC2B, TRAPPC2L, TRAPPC3, TRAPPC4, TRAPPC5, TRAPPC6A, TRAPPC6B, TRAPPC8, TRAPPC9, TRARG1, TRAV1-2, TRAV10, TRAV12-2, TRAV12-3, TRAV13-1, TRAV13-2, TRAV16, TRAV17,
TRAV18, TRAV2, TRAV20, TRAV22, TRAV23DV6, TRAV25, TRAV26-1, TRAV26-2, TRAV27, TRAV29DV5, TRAV3, TRAV30, TRAV34, TRAV36DV7, TRAV39, TRAV4, TRAV40, TRAV41, TRAV5, TRAV6, TRAV7, TRAV8-1, TRAV8-2, TRAV8-3, TRAV8-4,
TRAV8-6, TRAV8-7, TRAV9-2, TRBV13, TRBV14, TRBV20-1, TRBV20OR9-2, TRBV29-1, TRBV5-1, TRBV5-5, TRBV9, TRDJ1, TRDMT1, TRDV2, TRDV3, TREH, TREM2, TREML1, TREML2, TREML4, TRERF1, TREX1, TREX2, TRGV1, TRGV10,
TRGV2, TRGV3, TRGV4, TRGV5, TRGV8, TRGV9, TRH, TRIAP1, TRIB1, TRIB2, TRIB3, TRIL, TRIM11, TRIM14, TRIM15, TRIM16, TRIM16L, TRIM17, TRIM2, TRIM21, TRIM22, TRIM23, TRIM24, TRIM25, TRIM27,
TRIM28, TRIM29, TRIM3, TRIM32, TRIM33, TRIM34, TRIM35, TRIM36, TRIM37, TRIM38, TRIM39, TRIM4, TRIM41, TRIM44, TRIM45, TRIM46, TRIM47, TRIM5, TRIM50, TRIM52, TRIM54, TRIM55, TRIM56, TRIM58, TRIM59,
TRIM6, TRIM6-TRIM34, TRIM60, TRIM61, TRIM62, TRIM65, TRIM66, TRIM67, TRIM68, TRIM69, TRIM7, TRIM71, TRIM72, TRIM8, TRIM9, TRIO, TRIOBP, TRIP10, TRIP11, TRIP12, TRIP13, TRIP4, TRIP6, TRIR, TRIT1,
TRMO, TRMT1, TRMT10A, TRMT10B, TRMT10C, TRMT11, TRMT112, TRMT13, TRMT1L, TRMT2A, TRMT44, TRMT5, TRMT6, TRMT61A, TRMT61B, TRMU, TRNAU1AP, TRNP1, TRNT1, TROAP, TRPA1, TRPC1, TRPC3, TRPC4, TRPC4AP,
TRPM1, TRPM2, TRPM3, TRPM4, TRPM5, TRPM7, TRPM8, TRPT1, TRPV1, TRPV2, TRPV3, TRPV4, TRRAP, TRUB1, TRUB2, TSC1, TSC2, TSC22D1, TSC22D2, TSC22D3, TSC22D4, TSEN15, TSEN2, TSEN34, TSEN54,
TSFM, TSG101, TSGA10, TSGA10IP, TSHR, TSHZ1, TSHZ2, TSHZ3, TSKS, TSKU, TSLIG1, TSLIG2, TSLIG3A, TSLIG3B, TSLIG3C, TSLP, TSN, TSNARE1, TSNAX, TSNAX-DISC1, TSNAXIP1, TSPAN1, TSPAN10, TSPAN11, TSPAN12,
TSPAN13, TSPAN14, TSPAN15, TSPAN16, TSPAN17, TSPAN18, TSPAN2, TSPAN3, TSPAN31, TSPAN32, TSPAN33, TSPAN4, TSPAN5, TSPAN6, TSPAN7, TSPAN8, TSPAN9, TSPEAR, TSPO, TSPO2, TSPOAP1, TSPYL1, TSPYL2, TSPYL4, TSPYL5,
TSPYL6, TSR1, TSR2, TSR3, TSSC4, TSSK1B, TSSK2, TSSK3, TSSK6, TST, TSTD1, TSTD2, TSTD3P, TTBK1, TTBK2, TTC1, TTC12, TTC13, TTC14, TTC16, TTC17, TTC19, TTC21A, TTC21B, TTC22,
TTC23, TTC23L, TTC24, TTC27, TTC29, TTC3, TTC31, TTC32, TTC33, TTC34, TTC36, TTC38, TTC39A, TTC39B, TTC4, TTC5, TTC6, TTC7A, TTC7B, TTC8, TTC9, TTC9B, TTC9C, TTF1, TTF2,
TTI1, TTI2, TTK, TTL, TTLL1, TTLL10, TTLL11, TTLL12, TTLL13, TTLL2, TTLL3, TTLL4, TTLL5, TTLL6, TTLL7, TTLL8, TTLL9, TTPA, TTPAL, TTYH2, TTYH3, TUB, TUBA1A, TUBA1B, TUBA1C,
TUBA3C, TUBA4A, TUBA4B, TUBA8, TUBB1, TUBB2A, TUBB2B, TUBB3, TUBB4A, TUBB4B, TUBB6, TUBB8, TUBD1, TUBE1, TUBG1, TUBG2, TUBGCP2, TUBGCP3, TUBGCP4, TUBGCP6, TUFM, TUFT1, TULP1, TULP2, TULP3,
TULP4, TUNAR, TUSC1, TUSC2, TUT1, TUT4, TUT7, TVP23A, TVP23B, TVP23C, TWF1, TWF2, TWIST1, TWIST2, TWNK, TWSG1, TXK, TXLNA, TXLNB, TXLNG, TXN, TXN2, TXNDC11, TXNDC12, TXNDC15,
TXNDC16, TXNDC17, TXNDC2, TXNDC5, TXNIP, TXNL1, TXNL4A, TXNL4B, TXNRD1, TXNRD2, TXNRD3, TYK2, TYMP, TYMS, TYRO3, TYROBP, TYSND1, TYW1, TYW2, TYW3, TYW5, TZMP1, U2AF1, U2AF1L4, U2AF2,
U2SURP, UACA, UAP1, UAP1L1, UBA1, UBA2, UBA3, UBA5, UBA52, UBA6, UBA7, UBAC1, UBAC2, UBALD1, UBALD2, UBAP1, UBAP1L, UBAP2, UBAP2L, UBASH3B, UBB, UBC, UBE2A, UBE2B, UBE2C,
UBE2D1, UBE2D2, UBE2D3, UBE2D4, UBE2E1, UBE2E2, UBE2E3, UBE2F, UBE2F-SCLY, UBE2G1, UBE2G2, UBE2H, UBE2I, UBE2J1, UBE2J2, UBE2K, UBE2L5, UBE2L6, UBE2M, UBE2N, UBE2O, UBE2Q1, UBE2Q2, UBE2QL1, UBE2R2,
UBE2S, UBE2T, UBE2U, UBE2V1, UBE2V2, UBE2W, UBE2Z, UBE3A, UBE3B, UBE3C, UBE3D, UBE4A, UBE4B, UBFD1, UBIAD1, UBL3, UBL4A, UBL4B, UBL5, UBL7, UBLCP1, UBN1, UBN2, UBOX5, UBP1,
UBQLN1, UBQLN2, UBQLN4, UBQLNL, UBR1, UBR2, UBR3, UBR4, UBR5, UBR7, UBTD1, UBTD2, UBTF, UBXN1, UBXN10, UBXN11, UBXN2A, UBXN2B, UBXN4, UBXN6, UBXN7, UCHL3, UCHL5, UCK1, UCK2,
UCKL1, UCN, UCN2, UCN3, UCP1, UCP2, UCP3, UEVLD, UFC1, UFD1, UFL1, UFM1, UFSP1, UFSP2, UGCG, UGDH, UGGT1, UGGT2, UGP2, UGT1A1, UGT1A3, UGT1A5, UGT1A6, UGT1A9, UGT2A3,
UGT2B15, UGT2B17, UGT3A2, UGT8, UHRF1, UHRF2, UIMC1, ULBP1, ULBP2, ULBP3, ULK1, ULK2, ULK3, ULK4, UMAD1, UMODL1, UMPS, UNC119, UNC119B, UNC13A, UNC13B, UNC13D, UNC45A, UNC45B, UNC50,
UNC5A, UNC5B, UNC5C, UNC5CL, UNC5D, UNC79, UNC80, UNC93A, UNC93B1, UNCX, UNG, UNK, UNKL, UPF1, UPF2, UPF3A, UPK1A, UPK1B, UPK2, UPK3A, UPK3B, UPK3BL1, UPP1, UPP2, UPRT,
UQCC1, UQCC2, UQCC3, UQCC4, UQCC5, UQCC6, UQCR10, UQCR11, UQCRB, UQCRC1, UQCRC2, UQCRH, UQCRQ, URB1, URB2, URGCP, URGCP-MRPS24, URI1, URM1, UROC1, UROD, UROS, USB1, USE1, USF1,
USF2, USF3, USH1C, USH1G, USHBP1, USO1, USP1, USP10, USP11, USP12, USP13, USP14, USP15, USP16, USP18, USP19, USP2, USP20, USP21, USP22, USP24, USP25, USP27X, USP28, USP29,
USP3, USP30, USP31, USP32, USP33, USP34, USP35, USP36, USP37, USP38, USP39, USP4, USP40, USP42, USP43, USP44, USP45, USP46, USP47, USP48, USP49, USP5, USP50, USP51, USP53,
USP54, USP6, USP6NL, USP7, USP8, USP9X, USPL1, UST, UTF1, UTP11, UTP14A, UTP15, UTP18, UTP20, UTP23, UTP25, UTP3, UTP4, UTP6, UTRN, UTS2, UTS2B, UTS2R, UTY, UVRAG,
UVSSA, UXS1, UXT, VAC14, VAMP1, VAMP2, VAMP3, VAMP4, VAMP5, VAMP7, VAMP8, VANGL1, VANGL2, VAPA, VAPB, VARS1, VARS2, VASH1, VASH2, VASP, VAT1, VAT1L, VAV1, VAV2, VAV3,
VAX1, VAX2, VBP1, VCAM1, VCAN, VCF1, VCF2, VCP, VCPIP1, VCPKMT, VDAC1, VDAC2, VDAC3, VDR, VEGFA, VEGFB, VEGFC, VENTX, VEZF1, VEZT, VGF, VGLL2, VGLL3, VGLL4, VHL,
VIL1, VILL, VIM, VIP, VIPAS39, VIPR1, VIPR2, VIRMA, VIT, VKORC1, VKORC1L1, VLDLR, VMA12, VMA21, VMA22, VMAC, VMO1, VMP1, VNN1, VNN2, VNN3P, VOPP1, VPREB1, VPREB3, VPS11,
VPS13A, VPS13B, VPS13C, VPS13D, VPS16, VPS18, VPS25, VPS26A, VPS26B, VPS26C, VPS28, VPS29, VPS33A, VPS33B, VPS35, VPS35L, VPS36, VPS37A, VPS37B, VPS37C, VPS37D, VPS39, VPS41, VPS45, VPS4A,
VPS4B, VPS50, VPS51, VPS52, VPS54, VPS72, VPS8, VPS9D1, VRK1, VRK2, VRK3, VRTN, VSIG1, VSIG10, VSIG10L, VSIG10L2, VSIG2, VSIG8, VSIR, VSNL1, VSTM2A, VSTM2B, VSTM2L, VSTM4, VSTM5,
VSX1, VSX2, VTA1, VTCN1, VTI1A, VTI1B, VTN, VWA1, VWA2, VWA3B, VWA5A, VWA5B1, VWA5B2, VWA7, VWA8, VWC2, VWC2L, VWCE, VWDE, VXN, WAC, WAPL, WARS1, WARS2, WAS,
WASF1, WASF2, WASF3, WASHC2A, WASHC2C, WASHC4, WASHC5, WASL, WBP1, WBP11, WBP1L, WBP2, WBP2NL, WBP4, WDCP, WDFY1, WDFY2, WDFY3, WDFY4, WDHD1, WDPCP, WDR1, WDR11, WDR12, WDR13,
WDR17, WDR18, WDR19, WDR20, WDR24, WDR25, WDR26, WDR27, WDR3, WDR31, WDR33, WDR35, WDR36, WDR37, WDR38, WDR4, WDR41, WDR43, WDR45, WDR45B, WDR47, WDR48, WDR5, WDR53, WDR54,
WDR55, WDR59, WDR5B, WDR6, WDR62, WDR7, WDR70, WDR73, WDR74, WDR75, WDR76, WDR77, WDR81, WDR82, WDR83, WDR83OS, WDR86, WDR87, WDR88, WDR89, WDR90, WDR91, WDR93, WDR97, WDSUB1,
WDTC1, WEE1, WFDC1, WFDC10A, WFDC10B, WFDC12, WFDC2, WFDC3, WFDC5, WFDC8, WFIKKN1, WFIKKN2, WFS1, WHAMM, WHR1, WHRN, WIF1, WIPF1, WIPF2, WIPF3, WIPI1, WIPI2, WIZ, WNK1, WNK2,
WNK3, WNK4, WNT1, WNT10A, WNT10B, WNT11, WNT16, WNT2, WNT2B, WNT3A, WNT4, WNT5A, WNT5B, WNT6, WNT7A, WNT7B, WNT8A, WNT9A, WRAP53, WRAP73, WRN, WRNIP1, WSB1, WSB2, WSCD1,
WSCD2, WT1, WTIP, WWC1, WWC2, WWC3, WWOX, WWP1, WWP2, WWTR1, XAB2, XAF1, XBP1, XCL1, XCR1, XIAP, XIRP1, XK, XKR4, XKR5, XKR6, XKR7, XKR8, XKR9, XPA,
XPC, XPNPEP1, XPNPEP2, XPNPEP3, XPO1, XPO4, XPO5, XPO6, XPO7, XPOT, XPR1, XRCC1, XRCC2, XRCC3, XRCC4, XRCC5, XRCC6, XRN1, XRN2, XRRA1, XTBD1, XXYLT1, XYLB, XYLT1, XYLT2,
YAE1, YAF2, YAP1, YARS1, YARS2, YBEY, YBX1, YBX2, YBX3, YDJC, YEATS2, YEATS4, YES1, YIF1A, YIF1B, YIPF1, YIPF2, YIPF3, YIPF4, YIPF5, YIPF6, YIPF7, YJEFN3, YJU2, YJU2B,
YKT6, YLPM1, YME1L1, YOD1, YPEL1, YPEL2, YPEL3, YPEL4, YPEL5, YRDC, YTHDC2, YTHDF1, YTHDF2, YTHDF3, YWHAB, YWHAE, YWHAG, YWHAH, YWHAQ, YWHAZ, YY1, YY1AP1, ZACN, ZAP70, ZAR1,
ZAR1L, ZBBX, ZBED1, ZBED10P, ZBED11, ZBED3, ZBED4, ZBED5, ZBED6, ZBED8L, ZBP1, ZBTB1, ZBTB10, ZBTB11, ZBTB12, ZBTB14, ZBTB16, ZBTB17, ZBTB18, ZBTB2, ZBTB20, ZBTB21, ZBTB22, ZBTB24, ZBTB25,
ZBTB26, ZBTB3, ZBTB32, ZBTB33, ZBTB34, ZBTB35, ZBTB37, ZBTB38, ZBTB39, ZBTB4, ZBTB40, ZBTB41, ZBTB42, ZBTB43, ZBTB44, ZBTB45, ZBTB46, ZBTB47, ZBTB48, ZBTB49, ZBTB5, ZBTB6, ZBTB7A, ZBTB7B, ZBTB7C,
ZBTB8A, ZBTB8B, ZBTB9, ZC2HC1A, ZC2HC1C, ZC3H10, ZC3H11A, ZC3H11D, ZC3H12A, ZC3H12C, ZC3H12D, ZC3H13, ZC3H14, ZC3H15, ZC3H18, ZC3H3, ZC3H4, ZC3H6, ZC3H7A, ZC3H7B, ZC3H8, ZC3HAV1, ZC3HAV1L, ZC3HC1, ZC4H2,
ZCCHC10, ZCCHC12, ZCCHC14, ZCCHC17, ZCCHC2, ZCCHC24, ZCCHC3, ZCCHC4, ZCCHC7, ZCCHC8, ZCCHC9, ZCRB1, ZCWPW1, ZCWPW2, ZDBF2, ZDHHC1, ZDHHC11, ZDHHC12, ZDHHC13, ZDHHC14, ZDHHC16, ZDHHC17, ZDHHC18, ZDHHC19, ZDHHC2,
ZDHHC20, ZDHHC21, ZDHHC22, ZDHHC23, ZDHHC24, ZDHHC3, ZDHHC4, ZDHHC5, ZDHHC6, ZDHHC7, ZDHHC8, ZDHHC9, ZEB1, ZEB2, ZER1, ZFAND1, ZFAND2A, ZFAND3, ZFAND4, ZFAND5, ZFAND6, ZFAT, ZFC3H1, ZFHX2, ZFHX3,
ZFHX4, ZFP1, ZFP14, ZFP2, ZFP28, ZFP3, ZFP30, ZFP36, ZFP36L1, ZFP36L2, ZFP37, ZFP41, ZFP42, ZFP62, ZFP64, ZFP69, ZFP69B, ZFP82, ZFP90, ZFP91, ZFP91-CNTF, ZFPL1, ZFPM1, ZFPM2, ZFR,
ZFR2, ZFTA, ZFTRAF1, ZFX, ZFY, ZFYVE1, ZFYVE16, ZFYVE19, ZFYVE21, ZFYVE26, ZFYVE27, ZFYVE28, ZFYVE9, ZG16, ZG16B, ZGLP1, ZGPAT, ZGRF1, ZHX1, ZHX1-C8orf76, ZHX2, ZHX3, ZIC1, ZIC2, ZIC3,
ZIC4, ZIC5, ZIK1, ZIM2, ZKSCAN1, ZKSCAN2, ZKSCAN3, ZKSCAN4, ZKSCAN5, ZKSCAN7, ZKSCAN8, ZMAT1, ZMAT2, ZMAT3, ZMAT4, ZMAT5, ZMIZ1, ZMIZ2, ZMPSTE24, ZMYM2, ZMYM3, ZMYM4, ZMYM5, ZMYM6, ZMYND10,
ZMYND11, ZMYND12, ZMYND15, ZMYND19, ZMYND8, ZNF10, ZNF100, ZNF101, ZNF106, ZNF107, ZNF114, ZNF117, ZNF12, ZNF121, ZNF132, ZNF133, ZNF134, ZNF135, ZNF136, ZNF138, ZNF14, ZNF140, ZNF141, ZNF142, ZNF143,
ZNF146, ZNF148, ZNF154, ZNF155, ZNF16, ZNF160, ZNF165, ZNF169, ZNF17, ZNF174, ZNF175, ZNF177, ZNF18, ZNF180, ZNF181, ZNF182, ZNF184, ZNF185, ZNF189, ZNF19, ZNF195, ZNF197, ZNF2, ZNF20, ZNF200,
ZNF202, ZNF205, ZNF207, ZNF211, ZNF212, ZNF213, ZNF214, ZNF215, ZNF217, ZNF219, ZNF221, ZNF222, ZNF223, ZNF224, ZNF226, ZNF227, ZNF229, ZNF23, ZNF230, ZNF232, ZNF233, ZNF234, ZNF235, ZNF236, ZNF239,
ZNF248, ZNF25, ZNF250, ZNF251, ZNF253, ZNF254, ZNF256, ZNF26, ZNF260, ZNF263, ZNF264, ZNF266, ZNF267, ZNF268, ZNF273, ZNF274, ZNF275, ZNF276, ZNF277, ZNF28, ZNF280B, ZNF280C, ZNF280D, ZNF281, ZNF282,
ZNF283, ZNF284, ZNF285, ZNF286A, ZNF286B, ZNF287, ZNF292, ZNF296, ZNF3, ZNF30, ZNF300, ZNF302, ZNF304, ZNF316, ZNF317, ZNF318, ZNF319, ZNF32, ZNF320, ZNF321P, ZNF322, ZNF324, ZNF324B, ZNF326, ZNF329,
ZNF331, ZNF333, ZNF334, ZNF335, ZNF337, ZNF33A, ZNF33B, ZNF34, ZNF341, ZNF343, ZNF345, ZNF346, ZNF347, ZNF35, ZNF350, ZNF354A, ZNF354B, ZNF354C, ZNF358, ZNF362, ZNF365, ZNF366, ZNF367, ZNF37A, ZNF382,
ZNF383, ZNF384, ZNF385A, ZNF385B, ZNF385C, ZNF391, ZNF394, ZNF395, ZNF396, ZNF397, ZNF398, ZNF404, ZNF407, ZNF408, ZNF41, ZNF410, ZNF414, ZNF416, ZNF417, ZNF418, ZNF419, ZNF420, ZNF423, ZNF425, ZNF426,
ZNF428, ZNF429, ZNF43, ZNF431, ZNF432, ZNF433, ZNF436, ZNF438, ZNF439, ZNF44, ZNF440, ZNF442, ZNF443, ZNF444, ZNF445, ZNF446, ZNF449, ZNF45, ZNF451, ZNF454, ZNF460, ZNF461, ZNF462, ZNF467, ZNF468,
ZNF469, ZNF470, ZNF471, ZNF473, ZNF48, ZNF480, ZNF483, ZNF484, ZNF485, ZNF486, ZNF487, ZNF488, ZNF490, ZNF491, ZNF492, ZNF493, ZNF496, ZNF497, ZNF500, ZNF501, ZNF502, ZNF503, ZNF506, ZNF507, ZNF510,
ZNF511, ZNF511-PRAP1, ZNF512, ZNF512B, ZNF513, ZNF514, ZNF516, ZNF517, ZNF518A, ZNF518B, ZNF521, ZNF524, ZNF525, ZNF526, ZNF527, ZNF528, ZNF529, ZNF530, ZNF532, ZNF534, ZNF536, ZNF540, ZNF541, ZNF543, ZNF544,
ZNF547, ZNF548, ZNF549, ZNF550, ZNF551, ZNF552, ZNF554, ZNF555, ZNF556, ZNF557, ZNF558, ZNF559, ZNF560, ZNF561, ZNF562, ZNF563, ZNF564, ZNF565, ZNF566, ZNF567, ZNF568, ZNF569, ZNF57, ZNF570, ZNF571,
ZNF572, ZNF573, ZNF574, ZNF575, ZNF576, ZNF577, ZNF578, ZNF579, ZNF580, ZNF581, ZNF582, ZNF583, ZNF584, ZNF585A, ZNF585B, ZNF586, ZNF587B, ZNF589, ZNF592, ZNF593, ZNF594, ZNF596, ZNF597, ZNF598, ZNF599,
ZNF600, ZNF605, ZNF606, ZNF607, ZNF608, ZNF609, ZNF610, ZNF611, ZNF613, ZNF614, ZNF615, ZNF616, ZNF618, ZNF619, ZNF620, ZNF621, ZNF622, ZNF623, ZNF624, ZNF625, ZNF625-ZNF20, ZNF626, ZNF627, ZNF628, ZNF629,
ZNF630, ZNF638, ZNF639, ZNF641, ZNF644, ZNF646, ZNF648, ZNF649, ZNF652, ZNF653, ZNF654, ZNF655, ZNF664, ZNF665, ZNF667, ZNF668, ZNF669, ZNF670, ZNF670-ZNF695, ZNF671, ZNF672, ZNF674, ZNF675, ZNF677, ZNF678,
ZNF680, ZNF681, ZNF682, ZNF683, ZNF684, ZNF687, ZNF688, ZNF689, ZNF69, ZNF691, ZNF692, ZNF695, ZNF696, ZNF697, ZNF699, ZNF7, ZNF70, ZNF700, ZNF701, ZNF703, ZNF704, ZNF706, ZNF707, ZNF708, ZNF709,
ZNF71, ZNF710, ZNF711, ZNF713, ZNF714, ZNF717, ZNF718, ZNF721, ZNF724, ZNF726, ZNF727, ZNF730, ZNF736, ZNF737, ZNF738, ZNF74, ZNF740, ZNF746, ZNF747, ZNF749, ZNF750, ZNF75A, ZNF75D, ZNF76, ZNF761,
ZNF763, ZNF764, ZNF765, ZNF766, ZNF768, ZNF77, ZNF770, ZNF771, ZNF772, ZNF773, ZNF774, ZNF775, ZNF776, ZNF777, ZNF778, ZNF780A, ZNF780B, ZNF781, ZNF782, ZNF783, ZNF784, ZNF785, ZNF786, ZNF787, ZNF788P,
ZNF789, ZNF79, ZNF790, ZNF791, ZNF792, ZNF793, ZNF799, ZNF8, ZNF804A, ZNF804B, ZNF805, ZNF808, ZNF81, ZNF813, ZNF814, ZNF816, ZNF821, ZNF823, ZNF827, ZNF829, ZNF83, ZNF830, ZNF831, ZNF835, ZNF836,
ZNF837, ZNF839, ZNF84, ZNF841, ZNF843, ZNF844, ZNF845, ZNF846, ZNF850, ZNF852, ZNF853, ZNF860, ZNF862, ZNF865, ZNF875, ZNF878, ZNF879, ZNF880, ZNF888, ZNF891, ZNF91, ZNF92, ZNF93, ZNF98, ZNFX1,
ZNG1A, ZNG1B, ZNG1C, ZNG1E, ZNHIT1, ZNHIT2, ZNHIT6, ZNRD2, ZNRF1, ZNRF2, ZNRF3, ZNRF4, ZP1, ZP3, ZPBP2, ZPLD1, ZPR1, ZRANB2, ZRANB3, ZRSR2, ZSCAN1, ZSCAN10, ZSCAN12, ZSCAN16, ZSCAN18,
ZSCAN2, ZSCAN20, ZSCAN21, ZSCAN22, ZSCAN23, ZSCAN25, ZSCAN26, ZSCAN29, ZSCAN30, ZSCAN31, ZSCAN32, ZSCAN5A, ZSCAN9, ZSWIM1, ZSWIM2, ZSWIM3, ZSWIM4, ZSWIM5, ZSWIM6, ZSWIM7, ZSWIM8, ZSWIM9, ZUP1, ZW10, ZWILCH,
ZWINT, ZXDC, ZYG11A, ZYG11B, ZYX, ZZEF1, ZZZ3
